Organism: Mus musculus
Source: Enrichr library MGI Mammalian Phenotype 2017
Set type: genes associated with a phenotype

Genes (9):
Pou4f2, Bmp4, Ccnd1, Barhl2, Pax2, Lama1, Fst, Hr, Opa3

Set: MP:0008507 thin retinal ganglion layer
